Gene set: TG(24:0/18:0/20:2n6)
Species: Homo sapiens
Database: Harmonizome dataset HMDB Metabolites of Enzymes
Link: http://www.hmdb.ca/metabolites/HMDB47088
Set type: metabolite
Association: protein-metabolite associations by manual literature curation
Measurement: association by literature curation

Genes (34):
- PNLIP (pancreatic lipase)
- PLB1 (phospholipase B1)
- CPT1A (carnitine palmitoyltransferase 1A)
- PNLIPRP1 (pancreatic lipase related protein 1)
- LIPG (lipase G, endothelial type)
- APOA4 (apolipoprotein A4)
- APOA5 (apolipoprotein A5)
- CPT2 (carnitine palmitoyltransferase 2)
- DGAT1 (diacylglycerol O-acyltransferase 1)
- MOGAT2 (monoacylglycerol O-acyltransferase 2)
- CD36 (CD36 molecule (CD36 blood group))
- PNPLA3 (patatin like domain 3, 1-acylglycerol-3-phosphate O-acyltransferase)
- CES1 (carboxylesterase 1)
- LIPF (lipase F, gastric type)
- PNLIPRP2 (pancreatic lipase related protein 2 (gene/pseudogene))
- CETP (cholesteryl ester transfer protein)
- P4HB (prolyl 4-hydroxylase subunit beta)
- LIPE (lipase E, hormone sensitive type)
- APOE (apolipoprotein E)
- LIPC (lipase C, hepatic type)
- PNPLA4 (patatin like domain 4, phospholipase and triacylglycerol lipase)
- CEL (carboxyl ester lipase)
- LIPA (lipase A, lysosomal acid type)
- MGLL (monoglyceride lipase)
- APOC3 (apolipoprotein C3)
- MOGAT3 (monoacylglycerol O-acyltransferase 3)
- LPL (lipoprotein lipase)
- APOA1 (apolipoprotein A1)
- SLC27A1 (solute carrier family 27 member 1)
- APOB (apolipoprotein B)
- CPT1B (carnitine palmitoyltransferase 1B)
- MTTP (microsomal triglyceride transfer protein)
- MOGAT1 (monoacylglycerol O-acyltransferase 1)
- DGAT2 (diacylglycerol O-acyltransferase 2)
